TG(20:1(11Z)/22:6(4Z,7Z,10Z,13Z,16Z,19Z)/22:4(7Z,10Z,13Z,16Z))
Homo sapiens, Harmonizome dataset HMDB Metabolites of Enzymes

Link: http://www.hmdb.ca/metabolites/HMDB50842
Set type: metabolite
Association: protein-metabolite associations by manual literature curation
Measurement: association by literature curation

Genes (34):
- MOGAT3 (monoacylglycerol O-acyltransferase 3)
- LIPG (lipase G, endothelial type)
- APOA1 (apolipoprotein A1)
- MTTP (microsomal triglyceride transfer protein)
- PNPLA4 (patatin like domain 4, phospholipase and triacylglycerol lipase)
- MGLL (monoglyceride lipase)
- APOA5 (apolipoprotein A5)
- CETP (cholesteryl ester transfer protein)
- PNLIPRP1 (pancreatic lipase related protein 1)
- MOGAT1 (monoacylglycerol O-acyltransferase 1)
- P4HB (prolyl 4-hydroxylase subunit beta)
- APOC3 (apolipoprotein C3)
- SLC27A1 (solute carrier family 27 member 1)
- APOA4 (apolipoprotein A4)
- PLB1 (phospholipase B1)
- PNLIP (pancreatic lipase)
- DGAT2 (diacylglycerol O-acyltransferase 2)
- CEL (carboxyl ester lipase)
- CPT2 (carnitine palmitoyltransferase 2)
- LIPA (lipase A, lysosomal acid type)
- CD36 (CD36 molecule (CD36 blood group))
- DGAT1 (diacylglycerol O-acyltransferase 1)
- LIPF (lipase F, gastric type)
- CES1 (carboxylesterase 1)
- LIPC (lipase C, hepatic type)
- APOB (apolipoprotein B)
- LIPE (lipase E, hormone sensitive type)
- APOE (apolipoprotein E)
- CPT1B (carnitine palmitoyltransferase 1B)
- PNPLA3 (patatin like domain 3, 1-acylglycerol-3-phosphate O-acyltransferase)
- PNLIPRP2 (pancreatic lipase related protein 2 (gene/pseudogene))
- LPL (lipoprotein lipase)
- CPT1A (carnitine palmitoyltransferase 1A)
- MOGAT2 (monoacylglycerol O-acyltransferase 2)
